MYO10
Homo sapiens, miEAA, miRTarBase mature

microRNAs (74):
hsa-miR-30a-5p hsa-miR-4666b hsa-miR-4667-3p hsa-miR-620 hsa-miR-19a-5p hsa-miR-5007-5p hsa-miR-4524a-3p hsa-miR-3910 hsa-miR-19b-1-5p hsa-miR-6887-3p hsa-miR-4475 hsa-miR-557 hsa-miR-6858-3p hsa-miR-129-5p hsa-miR-3065-5p hsa-miR-183-5p hsa-miR-218-5p hsa-miR-2681-5p hsa-miR-4691-5p hsa-miR-6771-3p hsa-miR-507 hsa-miR-218-1-3p hsa-miR-4477b hsa-miR-6792-3p hsa-miR-494-5p
hsa-miR-6795-3p hsa-miR-520d-5p hsa-miR-4786-5p hsa-miR-3680-3p hsa-miR-3926 hsa-miR-506-3p hsa-miR-524-5p hsa-miR-155-5p hsa-miR-4328 hsa-miR-203a-5p hsa-miR-5691 hsa-miR-575 hsa-miR-410-5p hsa-miR-493-5p hsa-miR-4676-5p hsa-miR-4272 hsa-let-7g-3p hsa-miR-7850-5p hsa-miR-758-5p hsa-miR-7856-5p hsa-miR-1270 hsa-miR-6805-3p hsa-miR-124-3p hsa-miR-548s hsa-miR-924
hsa-miR-5011-3p hsa-miR-6849-3p hsa-miR-6749-3p hsa-miR-4797-5p hsa-miR-4801 hsa-miR-26a-5p hsa-miR-4531 hsa-miR-431-5p hsa-miR-4684-5p hsa-miR-4731-3p hsa-miR-323b-5p hsa-miR-450b-5p hsa-miR-19b-2-5p hsa-miR-3190-5p hsa-miR-139-3p hsa-miR-3675-3p hsa-miR-4326 hsa-miR-6826-3p hsa-miR-3613-5p hsa-miR-484 hsa-let-7a-2-3p hsa-let-7c-3p hsa-miR-495-3p hsa-miR-5688
